MP_ABNORMAL_ECTODERM_DEVELOPMENT
Mus musculus, MSigDB 2026.2.Mm, Mammalian Phenotype Ontology

any abnormality in the formation of the outer of the three primary germ layers of the embryo (the others being mesoderm and endoderm) that originates in the epiblast and is formed during gastrulation; ectoderm is in contact with the amnionic cavity and gives rise to two distinct lineages, i.e. the surface ectoderm and the neural ectoderm; it is the source of Rathke's pouch and forms the central and peripheral nervous systems, the sensory epithelia of the eye, ear, and nose, the epidermis and its appendages (nails and hair), the mammary, pituitary and subcutaneous glands, the tooth enamel, and the mucous membranes of the mouth and anus

Exact source: MP:0001675

Members (51):
Acvr1, Afdn, Amn, Atad3a, Axin1, Bptf, Chd8, Ctnnb1, Cul1, Dact1, Daxx, Dhx9, Dsp, Elf5, Epb41l5, Fars2, Fgf8, Fntb, Hnf1b, Hnf4a, Hnrnpu, Htt, Lefty2, Max, Mesp1,
Mesp2, Nodal, Nr5a2, Otx2, Palb2, Pofut2, Poglut1, Ppp1r8, Ptk2, Serpinb5, Smad4, Sox2, Spint2, Tal1, Tln1, Tlx2, Trp63, Ubiad1, Ugcg, Vcl, Vps26a, Vps41, Wls, Wnt3, Zbtb17,
Zic2
